# Guanosine 5'-monophosphate disodium salt

Organism: Homo sapiens
Source: DSigDB
Evidence: text mining of abstracts

Genes named with it (23):
- PDE5A (phosphodiesterase 5A): PMID 22312057, 21846259, 20039971, 22960860, 21796010, 24599804
- ALDH7A1 (aldehyde dehydrogenase 7 family member A1): PMID 21695649, 22960860, 22571785, 21099339, 23425627
- AURKB (aurora kinase B): PMID 22613210, 22340725, 23524910, 20679183, 24252181, 24252181
- GUCA1A (guanylate cyclase activator 1A): PMID 20213926, 20152158, 20684533, 24557353, 24860425, 23815670
- STAR (steroidogenic acute regulatory protein): PMID 21106860, 20039971, 21102322, 24795564, 20377786, 23748116
- ATP8A2 (ATPase phospholipid transporting 8A2): PMID 19959580, 21990344, 19900465, 21827625, 22614221, 21600289
- SLC25A22 (solute carrier family 25 member 22): PMID 21778276, 21647387, 19901021, 20593011, 24904271, 21671801
- SOD1 (superoxide dismutase 1): PMID 22458356, 19900465, 23505436, 23099819, 24498891, 22642846
- MTG1 (mitochondrial ribosome associated GTPase 1): PMID 20957720, 19888998, 19959580, 22474365, 22458356, 20923658
- OPTN (optineurin): PMID 23660405, 21304926, 24904270, 20102442, 23062762, 23131468
- DDR2 (discoidin domain receptor tyrosine kinase 2): PMID 20539941, 20444101, 24065770, 22949660, 24577516, 21304926
- PTPRC (protein tyrosine phosphatase receptor type C): PMID 20213926, 24808824, 21647387, 21520322, 20684533, 19943184
- CSF2RA (colony stimulating factor 2 receptor subunit alpha): PMID 19915958, 23660405, 23940527, 20148434, 21520322, 20684533
- ISYNA1 (inositol-3-phosphate synthase 1): PMID 20148434, 21577143, 24498891, 21873498, 22936987
- NT5C2 (5'-nucleotidase, cytosolic II): PMID 24249552, 24302276, 21990344, 21251933, 21827625, 20923658
- GUCA1C (guanylate cyclase activator 1C): PMID 20213926, 19915958, 23660405, 23940527, 20152158, 24860425
- RHO (rhodopsin): PMID 20238002, 21778276, 21647387, 24567702, 23940527, 20152158
- GTPBP1 (GTP binding protein 1): PMID 20716116, 23217187, 21121962, 20483731, 21142871, 23226526
- GCDH (glutaryl-CoA dehydrogenase): PMID 20012162, 20950332, 21671801, 23210611, 21914472
- VEGFA (vascular endothelial growth factor A): PMID 24005038, 20454519, 20454519, 22403279, 23007311
- GUCA1B (guanylate cyclase activator 1B): PMID 24567702, 24860425, 24795564, 23748116, 21099339, 23131468
- GMPS (guanosine monophosphate synthase): PMID 23724776, 19900465, 21827625, 24434004, 24434004
- GUCA2B (guanylate cyclase activator 2B): PMID 21106860, 20684533, 20026308, 20102442, 24795564, 23748116
